FIZ1 (FLT3 interacting zinc finger 1)
Homo sapiens, ChEA3 tissue library, prostate

Content: genes co-expressed with the factor in samples of this tissue

Co-expressed genes (300):
AKT1S1, GPR137, ZNF628, ATP13A1, ZNF784, NR1H2, ZNF768, ZNF865, SH3GL1, SCAF1, RAB1B, U2AF2, CENPB, SIRT6, ZNF787, BORCS8-MEF2B, MAP1S, DDA1, FASTK, PRKCSH, EIF3G, MIGA2, MBOAT7, ZNF319, CHMP1A,
GPS1, BTBD2, ZNF668, SNAPC2, SLC2A4RG, MAP3K11, INTS15, NR2F6, DOHH, TRIM28, WBP2, SLC10A3, ANAPC2, BABAM1, HM13, CHERP, ERGIC3, TBC1D13, IKBKG, DDX41, NUP62, CC2D1A, AP2A1, MAP2K2, LSM14B,
LSR, FKBP8, PTPA, PRPF19, TMEM250, FPGS, MEPCE, ZNF282, STARD3, POLDIP3, PSKH1, FBXW5, ABHD8, NDOR1, VARS2, SMARCB1, SLC38A12, KHSRP, BAG6, RAB35, CCAR2, MAP2K7, AAR2, GAS2L1, RIC8A,
XAB2, PRKACA, USF2, ADRM1, NLRX1, ZNF524, KATNB1, NAT14, NCOA5, POR, SLC39A3, ZNF837, MRPL38, PSMD3, NOSIP, AIP, COPE, RBM42, SLC35A4, VPS18, ZBTB22, ARF3, GTF2F1, RAB11B, PPP2R1A,
TMEM161A, CNOT3, GMIP, SCYL1, CCDC106, GMEB2, SF3A2, ARMC7, HSPBP1, TAB1, DNAL4, STXBP2, LMAN2, TFE3, NRSN2, CSNK1G2, RTL8A, PPDPF, ATP6V0C, HNRNPA0, CDR2L, EDC3, ZNF358, ZCCHC3, R3HDM4,
MKS1, TBC1D10B, PPP6R1, UNC45A, YJU2, BRAT1, SPATA2, PNPLA6, INTS5, SAMD10, ACOT8, MAN2B1, SKIC2, BRME1, PAF1, RANBP3, POLRMT, LIMK1, SND1, SART1, ZNF579, HACL2, DGCR2, USP5, PIK3R2,
TAF6L, ZNF777, GANAB, CPNE1, SSNA1, PTGES2, TARBP2, BSG, CDC37, GSS, TRIR, RPL8, PKN1, SGTA, UPF1, TUT1, SELENOO, TRAPPC14, TMEM259, PCIF1, YKT6, NDUFS8, TMUB1, RNF167, RPS11,
ZNF653, ABCF3, RANGAP1, ARHGDIA, TPRN, FARSA, MYDGF, PRR14, EVI5L, TAOK2, HNRNPL, PTBP1, GTPBP6, TNPO2, CACTIN, ZNF581, SUPT5H, YTHDF1, CCDC124, ARAF, TRIM26, DCAF15, NDUFA11, CDIPT, CLPP,
GJD3, FAM50A, UCK1, DOLPP1, NELFB, TMEM132A, SNX8, TMEM109, RPS15, STK11, RNF10, ZNF598, CHTF8, MED25, MLF2, TSSC4, CDK9, GNA11, SCAND1, RNH1, PFKL, REPIN1, DVL2, DVL3, CCDC22,
SPINT1, FAM234A, GARIN5A, DGCR6L, TMEM184B, COASY, GNB2, RILP, UBA1, TMED9, SDR39U1, ACD, DPP3, DAP, PATZ1, RALY, SCAMP4, RPS5, SRP68, LRFN3, MRPL10, ZER1, TBC1D17, CHMP4B, HGH1,
FBXW9, COMMD5, TRPC4AP, BBLN, PIN1, TM9SF4, SF3A1, GIPC1, HOXC13, SLC66A2, RAB40C, NHERF1, TOP3B, SARS2, NUBP2, SLC52A2, TPRA1, LAMTOR1, RNF40, H2AX, TSPAN17, MCRS1, DDX49, SURF4, BCL2L12,
DHX38, RNF5, IRF2BP1, GET3, TRAF4, TMED1, MED26, KCTD2, TSSK6, LMF2, DAPK3, GTF3C5, MGAT4B, RPL28, NACC1, TAF6, TECR, FAM174C, RNF208, SLC27A4, MRPL49, SPINT2, CTU2, GTF2H4, RPUSD1
